Set: GOCC_MICROTUBULE_ORGANIZING_CENTER
Species: Homo sapiens
Database: MSigDB 2026.2.Hs, GO cellular component
Description: microtubule organizing center
Exact source: GO:0005815

Members (787):
ABCA2, ABRAXAS2, ACTB, ACTR1A, ACTR1B, AGBL2, AGBL3, AGBL4, AHI1, AJUBA, AKAP11, AKAP9, AKNA, AKT1, ALDOB, ALMS1, ALPK1, ALS2, ANKRD26, APC, ARFGEF2, ARHGAP35, ARHGEF10, ARHGEF7, ARL2,
ARL2BP, ARL3, ARMC9, ASPM, ATF4, ATF5, ATM, ATP6V0D1, ATP6V1D, ATXN10, AUNIP, AURKA, AURKB, AURKC, AXIN2, B9D1, B9D2, BBIP1, BBOF1, BBS1, BBS2, BBS4, BBS5, BBS7, BBS9,
BCCIP, BCL2L1, BICD1, BICD2, BICDL1, BIRC5, BIRC6, BIRC7, BLOC1S2, BLOC1S6, BOD1, BOD1L2, BRCA1, BRCA2, BRSK1, BRSK2, BUB1B, C10orf90, C11orf97, C2CD3, CABCOCO1, CADPS2, CALM1, CALM2, CALM3,
CALML3, CAMK2B, CAMSAP2, CAMSAP3, CAPG, CBY1, CC2D1A, CCDC102B, CCDC112, CCDC116, CCDC120, CCDC124, CCDC13, CCDC14, CCDC141, CCDC146, CCDC15, CCDC170, CCDC178, CCDC18, CCDC187, CCDC22, CCDC28B, CCDC38, CCDC42,
CCDC57, CCDC61, CCDC62, CCDC66, CCDC68, CCDC77, CCDC78, CCDC8, CCDC81, CCDC85B, CCDC88A, CCDC88B, CCDC88C, CCDC92, CCHCR1, CCNA1, CCNA2, CCNB1, CCNB2, CCND1, CCND2, CCND3, CCNE1, CCNE2, CCNF,
CCNJ, CCNJL, CCNO, CCP110, CCSAP, CCT4, CCT5, CCT8, CDC14A, CDC14B, CDC14C, CDC16, CDC20, CDC25B, CDC27, CDC42, CDC45, CDIP1, CDK1, CDK10, CDK2, CDK5RAP2, CDK5RAP3, CDK6, CDKL5,
CENATAC, CENPF, CENPU, CENPV, CEP104, CEP112, CEP120, CEP126, CEP128, CEP131, CEP135, CEP152, CEP162, CEP164, CEP170, CEP19, CEP192, CEP20, CEP250, CEP290, CEP295, CEP295NL, CEP350, CEP41, CEP43,
CEP44, CEP55, CEP57, CEP57L1, CEP63, CEP68, CEP70, CEP72, CEP76, CEP78, CEP83, CEP85, CEP85L, CEP89, CEP95, CEP97, CETN1, CETN2, CETN3, CFAP100, CFAP126, CFAP157, CFAP184, CFAP20, CFAP206,
CFAP221, CFAP263, CFAP410, CFAP53, CFAP58, CFAP70, CFAP90, CFAP96, CHD3, CHD4, CHEK1, CHMP1A, CIB1, CIBAR1, CIBAR2, CILK1, CIMAP3, CIMIP2A, CIRSR, CKAP2, CKAP2L, CKAP5, CLASP1, CLASP2, CLIC4,
CLIC5, CLIP1, CNTLN, CNTRL, CNTROB, CPAP, CPLANE2, CRACR2A, CRMP1, CROCC, CROCC2, CSAG1, CSNK1A1, CSNK1D, CSPP1, CSTPP1, CTAG2, CTDP1, CTNNB1, CUL3, CUL7, CYLD, DAAM1, DAPK3, DAW1,
DCAF1, DCAF12, DCDC2, DCDC2B, DCDC2C, DCLRE1B, DCTN1, DCTN2, DCTN3, DCTN4, DCTN5, DCTN6, DDX11, DDX3X, DHX9, DIAPH1, DIAPH3, DISC1, DLG5, DLGAP5, DNAH9, DNAI1, DNM2, DRC10, DRC2,
DRC4, DTL, DTX4, DYNC1H1, DYNC1I2, DYNC1LI1, DYNC1LI2, DYNC2I1, DYNC2I2, DYNC2LI1, DYNLL1, DYNLL2, DYNLRB1, DYNLRB2, DYNLT2B, DYNLT4, DYRK3, DZANK1, DZIP1, DZIP1L, ECPAS, ECT2, EEF1AKMT3, EFHC1, EFHC2,
EMD, EML4, ENKD1, ENTR1, ERC1, ERCC6L2, ESPL1, EVC, EVI5, EXOC4, EXOC7, EYS, EZR, FAM110A, FAM110B, FAM110C, FAM161A, FAM184A, FAM234B, FANK1, FBF1, FBXL13, FBXL7, FBXO31, FBXO41,
FBXW11, FBXW8, FEZ1, FIGN, FLCN, FLII, FLOT1, FNIP2, FRY, FSD1, FTCD, GAS2L2, GEN1, GIT1, GLE1, GLG1, GLI1, GLI2, GNAI1, GNAI2, GNAI3, GPATCH11, GSK3B, H2AX, HAP1,
HASPIN, HAUS1, HAUS2, HAUS3, HAUS4, HAUS5, HAUS6, HAUS7, HAUS8, HDAC6, HEPACAM2, HERC2, HMMR, HNRNPU, HOOK1, HOOK2, HOOK3, HSF1, HSPA1A, HSPA1B, HSPA6, HTT, HYLS1, IFT122, IFT140,
IFT172, IFT20, IFT22, IFT25, IFT27, IFT38, IFT43, IFT46, IFT52, IFT54, IFT56, IFT57, IFT74, IFT80, IFT81, IFT88, ILK, INTS6L, INTU, IQCB1, IRAG2, IST1, ITSN2, JADE1, JTB,
KANSL1, KAT2A, KAT2B, KATNA1, KATNAL1, KATNB1, KATNBL1, KATNIP, KHDC3L, KIAA0586, KIAA0753, KIAA1217, KIF13A, KIF15, KIF17, KIF18A, KIF20B, KIF23, KIF24, KIF25, KIF2A, KIF2B, KIF2C, KIF3A, KIF3B,
KIF7, KIFAP3, KIFC1, KIFC3, KIRREL2, KIZ, KLHL21, KLHL22, KMT2E, KNCN, KNSTRN, KRT18, LATS1, LATS2, LCA5, LCK, LIMK2, LRP1, LRRC45, LRRC49, LRRCC1, LRWD1, LUZP1, LZTS2, MAD1L1,
MAGI2, MAK, MAP10, MAP1S, MAP2K1, MAP3K11, MAP4, MAP7D1, MAP7D2, MAPK1, MAPK15, MAPRE1, MAPRE2, MAPRE3, MARCHF7, MARCKS, MARK4, MASTL, MCPH1, MCRS1, MECP2, MIB1, MICALL1, MISP, MKKS,
MKS1, MLF1, MLLT11, MMS19, MPHOSPH9, MPLKIP, MTUS1, MTUS2, MVB12A, MYO18A, MYO18B, MZT1, MZT2A, MZT2B, NCKAP5L, NDC80, NDE1, NDEL1, NDN, NDRG1, NEDD1, NEDD9, NEIL1, NEK1, NEK2,
NEK6, NEK7, NEK8, NEK9, NEURL4, NEUROD4, NFS1, NIN, NINL, NLRP3, NME3, NME7, NPHP4, NPM1, NR0B1, NR3C1, NSFL1C, NUBP1, NUBP2, NUDCD2, NUDT21, NUMA1, NUP62, NUP93, OBSL1,
ODAD3, ODF1, ODF2, ODF2L, OFD1, ORC2, PAFAH1B1, PAK1, PARD6A, PARP3, PATJ, PAX2, PCGF5, PCLAF, PCM1, PCNA, PCNT, PDCD6IP, PDE4D, PDE4DIP, PHF1, PIBF1, PIK3R5, PIN1, PJA2,
PKD2, PKHD1, PLA2G3, PLEKHA7, PLK1, PLK2, PLK3, PLK4, PLK5, POC1A, POC1B, POC5, POLR3H, PPP1CC, PPP1R12A, PPP1R35, PPP1R42, PPP2R3C, PPP2R5A, PPP4C, PPP4R2, PPP4R3A, PPP4R3B, PRKACA, PRKACB,
PRKAR1A, PRKAR2A, PRKAR2B, PRKCA, PRKCQ, PRKCZ, PROCR, PROSER3, PSEN1, PSEN2, PSKH1, PSMB4, PTK2, PTPN20, PTPN23, RAB11A, RAB11FIP3, RAB11FIP4, RAB28, RAB34, RAB3IP, RAB6C, RAB8A, RABEP2, RABGAP1,
RABL2B, RABL3, RAC1, RAD18, RAD51, RAD51D, RAN, RAP1GAP2, RASSF1, RASSF10, RASSF7, RBBP6, RBX1, RELB, RGCC, RGS14, RILP, RILPL1, RILPL2, RITA1, RMDN1, RNF19A, ROCK1, ROCK2, RP2,
RPGR, RPGRIP1L, RPS7, RRP7A, RTRAF, RTTN, RUVBL1, SAC3D1, SASS6, SAXO1, SAXO2, SAXO4, SAXO6, SCLT1, SCYL1, SDCCAG8, SEPTIN1, SFI1, SGO1, SIRT2, SKA1, SKA3, SKI, SKP1, SLAIN2,
SLC16A1, SLC1A4, SLF1, SLMAP, SMO, SNCG, SNX10, SPACA9, SPAG5, SPAG8, SPAG9, SPAST, SPATA7, SPATC1, SPATC1L, SPDL1, SPECC1, SPECC1L, SPICE1, SPMIP4, SPOUT1, SSNA1, SSX2IP, STARD9, STIL,
STK3, STOX1, STX1B, TACC1, TACC2, TACC3, TAPT1, TBATA, TBC1D30, TBC1D31, TBC1D7, TBCCD1, TBCD, TCHP, TCP1, TEDC1, TEDC2, TEKT2, TENT5C, TESK1, TEX12, TEX9, TLN1, TM9SF2, TMEM201,
TMEM63A, TMEM67, TMUB1, TNKS, TNKS2, TOGARAM1, TOP2A, TOPBP1, TOPORS, TP53, TPGS1, TPGS2, TPPP, TRAF5, TRAPPC14, TRAT1, TRIM32, TRIM43, TRIM69, TRIOBP, TRIP4, TSG101, TSGA10, TSKS, TSSK2,
TTBK2, TTC12, TTC19, TTC23L, TTC28, TTC39A, TTC8, TTLL1, TTLL11, TTLL12, TTLL13, TTLL2, TTLL4, TTLL5, TTLL6, TTLL7, TTLL9, TUBD1, TUBE1, TUBG1, TUBG2, TUBGCP2, TUBGCP3, TUBGCP4, TUBGCP5,
TUBGCP6, TWSG1, TXNDC9, UBXN2B, UBXN6, UMOD, UNC119, USH1G, USH2A, USO1, USP2, USP20, USP33, USP50, USP9X, UVRAG, UXT, VIM, VPS4A, VPS4B, WASH3P, WASHC1, WDR11, WDR35, WDR62,
WDR90, WHRN, WRAP73, WRN, XRCC2, YES1, YPEL5, ZFYVE19, ZFYVE26, ZMYND10, ZNF365, ZNF766
